Regulator: Tial1 (Tia1 cytotoxic granule-associated RNA binding protein-like 1)
Species: Mus musculus
Database: RegNetwork

Targets (4):
- Foxp3 (forkhead box P3)
- Ncoa3 (nuclear receptor coactivator 3)
- Nfe2 (nuclear factor, erythroid derived 2)
- Prkce (protein kinase C, epsilon)
